Organism: Drosophila melanogaster
Source: Alliance of Genome Resources curated wild-type expression

Genes expressed here (3):
- tup (tailup): (embryonic stage 16, in situ reporter) PMID:12417636
- trol (terribly reduced optic lobes): (embryonic stage 16, immunohistochemistry) PMID:23028146
- exex (extra-extra): (embryonic stage 16, immunohistochemistry) PMID:12417636; (third instar larval stage, in situ reporter) PMID:27168166

Structure: larval A1-7-innervating VO1 motor neuron
RP4 neuron that innervates the internal ventral oblique muscle 1 (VO1; muscle 30) of segments A1-7. Its dendritic arborization occupies the intermediate domain of the ventral nerve cord neuropil. It exits the ventral nerve cord via the anterior root of the intersegmental nerve fasciculating with the ISNb nerve branch. Its soma is located in the segment anterior to the muscle it innervates (Landgraf et al., 1997). The VO1 neuron found in the metathoracic neuromere switches muscle targets during metamorphosis to become adult persistent motor neuron 30-Ib (Banerjee et al., 2016). The VO1 cells of (at least) abdominal neuromeres 1-3 die during metamorphosis (Banerjee et al., 2016).
Identifier: FBbt:00002223
Synonyms: A1-7 MN30-Ib
Parent terms: is a larval VO1 motor neuron; is a abdominal segment motor neuron; is a larval lateral A1-7-innervating ISN motor neuron
